Organism: Arabidopsis thaliana
Source: Gene Ontology annotations
Aspect: molecular function
Evidence codes: IDA direct assay; IEA electronic annotation

Genes annotated directly (1):
- HSD1 (hydroxysteroid dehydrogenase 1): enables, IDA PMID:17074428; IEA

GO term: 11-beta-hydroxysteroid dehydrogenase (NADP+) activity
Catalysis of the reaction: an 11-beta-hydroxysteroid + NADP+ = an 11-oxosteroid + NADPH + H+.
Identifier: GO:0070524
Parent terms: is a steroid dehydrogenase activity, acting on the CH-OH group of donors, NAD or NADP as acceptor
Child terms with annotated genes: cortisol dehydrogenase (NADP+) activity (1)
